exon-exon junction subcomplex mago-y14
Gallus gallus, Gene Ontology annotations

Component of the core exon-exon-junction complex (EJC). Fairly conserved in eukaryotes; in Drosophila, consists of the Mago and Y14 (tsunagi) gene products. Important for coupling nuclear and cytoplasmic events in gene expression. Inhibits the ATPase activity of eIF4AIII (Q9VHS8) to ensure a stable association of the EJC core with the mRNA.

Identifier: GO:1990501
Synonyms: exon junction subcomplex MAGOH-Y14; MGN-RBM8A complex
Parent terms: is a exon-exon junction complex; is a ATPase inhibitor complex
Aspect: cellular component
Evidence codes: IBA biological aspect of ancestor

Genes annotated directly (1):
- MAGOH (mago homolog, exon junction complex core component): part of, IBA
